Anodontia
Homo sapiens, Enrichr library Rare Diseases AutoRIF Gene Lists

Set type: genes associated with a disease
Resource: https://amp.pharm.mssm.edu/geneshot/

Genes (223):
ABCD3, ABO, ABR, ACD, ADM, AFF2, AGA, AHR, AMELX, ANTXR1, APC, ARC, AXIN2, BAD, BARX1, BBC3, BCOR, BCR, BMP2, BMP4, BRCA1, C3, CAD, CAST, CD14,
CD19, CDA, CDH1, CDKN2A, CEBPA, CHAT, CHD7, CHUK, CLIC5, COIL, COL11A1, COL11A2, COL17A1, COL18A1, COL1A1, COL1A2, COL2A1, COL5A1, CPQ, CTNNB1, CTNS, CXCL12, DAO, DAP, DBP,
DKK1, DLX1, DLX2, DMD, DPT, DSP, DSPP, DVL2, EDA, EDAR, EDARADD, EGF, EGFR, ENAM, ERAS, EVC, EVC2, EZH2, F3, FAM20A, FAS, FDPS, FGF10, FGF3, FGF4,
FGF8, FGFR1, FGFR2, FGFR3, FH, FOXC1, FURIN, G6PD, GAN, GDA, GJB2, GLI2, GLI3, GREM2, HP, HS6ST1, IK, IKBKB, IKBKE, IKBKG, INS, INSC, IRF6, KDM6A, KDR,
KISS1R, KIT, KLK4, KMT2D, KREMEN1, KRT17, KY, LAMA3, LAMB3, LARS1, LEF1, LEPR, LGR5, LHX6, LMNA, LRP6, LTBP3, LUM, MAF, MAG, MAL, MALL, MARCO, MARS1, MBP,
MDM2, MITF, MMP1, MMP13, MMP2, MMP20, MMP3, MMP9, MOK, MSC, MSN, MSX1, MSX2, MUSK, MYOD1, NF1, NODAL, NPL, NSD1, NTM, NUCLEOLIN, OFD1, OLAH, PALM, PAM,
PAX2, PAX3, PAX6, PAX9, PDC, PERP, PITX1, PITX2, PITX3, POLE, POLI, POLK, POLR3A, POLR3B, PORCN, PRDM16, PREP, PROK2, PROKR2, PSAP, PTCH1, PTH, RECK, RECQL4, REN,
RHO, RUNX2, SACS, SARAF, SATB2, SCD, SH3BP2, SHH, SIRPA, SIX3, SLA, SLC13A5, SMAD1, SMARCAL1, SMOC2, SPR, SPRY2, SPRY4, SRC, SRI, SUPT3H, TANK, TAT, TBX22, TDH,
TFAP2A, TFAP2C, TG, TGFA, TGFB1, TGFB2, TGFB3, TGIF1, TNF, TP63, TRIO, TSC2, TTF1, TWIST1, VEGFA, WDR45, WNT10A, WNT10B, WNT11, WNT3, WNT3A, WNT5A, WNT6
